BVES-related limb-girdle muscular dystrophy
Homo sapiens, Orphanet rare diseases and associated genes

A rare subtype of autosomal recessive limb-girdle muscular dystrophy characterized by atrioventricular block resulting in repeated syncope episodes, elevated creatine kinase serum levels and adult-onset of slowly progressive proximal limb skeletal muscle weakness and atrophy. Muscular dystrophic changes observed in muscle biopsy include diameter variability, increased central nuclei, and presence of necrotic and regenerating fibers.

Identifier: ORPHA:476084
Parent terms: is a Genetic cardiac rhythm disease; is a Autosomal recessive limb-girdle muscular dystrophy

Associated genes (1):
- POPDC1 (popeye domain cAMP effector 1): disease-causing germline mutation(s), PMID:26642364
